Organism: Mus musculus
Source: miEAA, miRWalk Pathways mature

microRNAs (43):
mmu-let-7b-5p mmu-miR-106b-5p mmu-miR-124-3p mmu-miR-125b-5p mmu-miR-133a-3p mmu-miR-136-5p mmu-miR-140-5p mmu-miR-141-3p mmu-miR-149-5p mmu-miR-15a-5p mmu-miR-16-5p mmu-miR-17-5p mmu-miR-181a-1-3p mmu-miR-181a-5p mmu-miR-181b-5p mmu-miR-190a-5p mmu-miR-195a-5p mmu-miR-200b-3p mmu-miR-200c-3p mmu-miR-20a-5p mmu-miR-210-3p mmu-miR-223-3p mmu-miR-24-3p mmu-miR-26a-5p mmu-miR-297a-5p
mmu-miR-298-5p mmu-miR-301b-3p mmu-miR-30e-5p mmu-miR-324-3p mmu-miR-340-5p mmu-miR-34a-5p mmu-miR-34b-5p mmu-miR-34c-5p mmu-miR-351-5p mmu-miR-425-5p mmu-miR-449a-5p mmu-mir-483 mmu-miR-497a-5p mmu-miR-503-5p mmu-miR-541-5p mmu-miR-758-3p mmu-miR-7b-5p mmu-miR-9-5p

microRNA set: mmu05014 Amyotrophic lateral sclerosis ALS
